MP_ABNORMAL_TOTAL_LUNG_CAPACITY
Mus musculus, MSigDB 2026.2.Mm, Mammalian Phenotype Ontology

anomaly in the volume of air contained in the lungs at the end of maximal inspiration

Exact source: MP:0002304

Members (11):
Adamts7 Atp7a Col6a1 Edn2 Ednra Fbn1 Fut8 Hmgn5 Mfap4 Pald1 Sftpb
